Gene set: pes planus
Species: Homo sapiens
Database: Harmonizome dataset HPO Gene-Disease Associations
Description: A foot where the longitudinal arch of the foot is in contact with the ground or floor when the individual is standing; or, in a patient lying supine, a foot where the arch is in contact with the surface of a flat board pressed against the sole of the foot by the examiner with a pressure similar to that expected from weight bearing; or, the height of the arch is reduced. (Human Phenotype Ontology, HP_0001763)
Link: http://compbio.charite.de/hpoweb/showterm?id=HP:0001763
Set type: phenotype
Association: gene-phenotype associations by mapping disease genes to disease phenotypes
Measurement: association by data aggregation

Genes (105):
FGD1 AGA RAD51C ATRX PYCR1 GTF2IRD1 FOXG1 CUL4B TBL2 FANCA COL2A1 SIL1 CUL7 MAPK1 CTSC TBX2 SLX4 RYR1 KIF22 ELN UBE2A FBN1 SLC16A2 SLC39A13 RPS6KA3
FLNB FANCF FANCM SMAD3 MGAT2 TGFBR1 TGFBR2 TCF4 BCR SALL1 FANCL RAI1 VPS13B LIMK1 TRPS1 SEC23A COL5A1 TRPV4 ATP7A CANT1 RFC2 B3GAT3 FANCD2 RIN2 PLOD1
FMR1 TMCO1 PALB2 TGFB2 ZDHHC9 AP4B1 SALL4 RAB33B B3GALT6 COL1A1 VLDLR COL5A2 TGFB3 BSCL2 BRIP1 CRLF1 GTF2I ERCC4 NSD1 B4GALT7 METTL23 FANCB TBX4 FANCI HSPG2
SBF1 CREBBP ALMS1 C12orf57 LMX1B ATP6V0A2 BRCA2 TGFB1 CRKL FANCE FLNA GARS1 RAB7A TNXB GRM1 BAZ1B XYLT1 ATR GORAB CLIP2 SKI GAN BRWD3 FANCG FLII
MMP2 CHST3 COL1A2 FKBP14 FANCC
